# Carcinosarcoma

Organism: Homo sapiens
Source: miEAA, HMDD precursor

microRNAs (2):
hsa-let-7b, hsa-mir-184
